Organism: Schizosaccharomyces pombe
Source: PomBase single-locus phenotype annotations

Genes whose perturbation gives this phenotype (1):
- sle1 (protein sle1): sle1delta1-296 (partial_amino_acid_deletion, Not assayed or wild type, microscopy) PMID:22869600; sle1delta298-636 (partial_amino_acid_deletion, Not assayed or wild type, microscopy) PMID:22869600; sle1(297-615)glu-rich (partial_amino_acid_deletion, Not assayed or wild type, microscopy) PMID:22869600

Phenotype: normal protein localization to eisosome filament
A cell phenotype observed in the vegetative growth phase of the life cycle in which the localization of a protein to the eisosome filament is normal (i.e. indistinguishable from wild type).
Identifier: FYPO:0001776
Synonyms: normal protein localisation to eisosome filament; normal protein localization to eisosome filament during vegetative growth; normal protein localization to linear eisosome
Parent terms: is a normal protein localization during vegetative growth
